Organism: Macaca mulatta
Source: Gene Ontology annotations
Aspect: biological process
Evidence codes: IEA electronic annotation

Genes annotated directly (1):
- CDK5RAP3 (CDK5 regulatory subunit associated protein 3): involved in, IEA

GO term: definitive erythrocyte differentiation
Erythrocyte differentiation which occurs as part of the process of definitive hemopoiesis.
Identifier: GO:0060318
Synonyms: definitive erythropoiesis; definitive RBC differentiation; definitive red blood cell differentiation
Parent terms: is a erythrocyte differentiation; part of definitive hemopoiesis
